Relations of Homo sapiens RTP4 in MSigDB transcription factor motif sets, through Pathway Commons

RTP4 has its expression controlled by IRF1; STAT1; STAT2.